GO term: thiohydroximate beta-D-glucosyltransferase activity
Species: Arabidopsis thaliana
Database: Gene Ontology annotations
Description: Catalysis of the reaction: phenylthioacetohydroximate + UDP-D-glucose = desulfoglucotropeolin + UDP.
Identifier: GO:0047251
Parent terms: is a UDP-glucosyltransferase activity
Aspect: molecular function
Evidence codes: IDA direct assay; IEA electronic annotation

Genes annotated directly (1):
- UGT74B1 (UDP-glucosyl transferase 74B1): enables, IDA PMID:15584955; IEA
